Organism: Homo sapiens
Source: ChEA3, ARCHS4 co-expression library
Content: the 300 genes whose expression follows the factor's most closely across public RNA-seq samples

Co-expressed genes (300):
ARFIP1, FAM114A2, TMX3, ZNF107, PRKRA, TRA2B, SRP9, ZNF595, HDAC2, VN1R21P, GTPBP10, N4BP2, HELLS, NAP1L1, SINHCAF, TERF1, ZBTB6, PCNP, DOCK11P1, MSH2, ZNF644, HMGB1, SRSF3, SUMO2, RBMY2NP,
EIF4A1P12, ZNF254, FNBP1L, CXADR, HNRNPC, NAE1, NUCB1, CBX3, LDHB, ZNF209P, L1TD1, ZNF732, HNRNPA1, H2AZ1, RO60, ABCE1, MAD2L1, USP44, NUDT21, CD151, CBX5, XRCC5, VBP1, CSE1L, SRSF10,
PI4K2B, CRIPTO, SUB1, SOX11, TET1, ZNF43, HOXA4, SPAST, RAN, FUBP1, CPSF6, SMARCE1, SLC16A1, DNA2, SMC3, POLR3G, STMN1, EIF1B, MAP7D1, MORF4L1, PRPF40A, MGAT4B, SDF4, TIA1, SUMO1,
BTF3L4, ZNF22, ZNF253, CD81, TMPO, MTF2, NREP, INF2, TRIM8, SKIL, MINK1, RCN2, WDHD1, GRINA, SMARCAD1, MRPL42, KIF1C, ZFP42, OR2X1P, DCP2, ZNF583, ASF1A, ZNF577, IDH1, ZNF138,
NAA15, CDC42BPB, ZNF93, BRCA2, DBF4, MSMO1, ANXA11, ZNF281, CAPNS1, KIF11, CDC7, AMD1, MLLT11, LAMP1, CD24, PNRC2, HMGCR, ZNF738, RBBP4, PAWR, NIBAN2, ACADVL, G3BP1, NPM1, DVL1,
MYO1C, QSER1, MBIP, NR6A1, GIPC1, DNAJC5, PHF6, PSIP1, SKA3, EIF4E, SLC35A5, EPN1, KDM5B, PAICS, ENAH, TMSB15A, DHX15, BUB1, SMC2, NFE2L1, ZNF737, LRP10, CENPU, WSB1, MSH6,
DTL, HAUS1, CCNJ, MVP, TTK, CENPB, PRKACA, TFAM, ACTN1, LYPLA1, ZNF100, HNRNPDL, ZNF770, RIF1, BCLAF1, ZNF678, ZNF195, RPL5, AKT1, FDFT1, NASP, BCAT1, GNB2, CKAP2, PTBP2,
PLXNB2, RAB5C, SSB, VRK1, BARD1, ATAD5, RAB1B, DNAJA1, CCDC138, TMEM170A, PPP1R12C, RXRA, MOB4, PLK4, CCT8, FBXO5, GPBP1, SUV39H2, G2E3, HAUS6, ZNF260, TMX1, G3BP2, DNM2, ELOVL6,
ICE2, EEF1E1, ZNF286A, SLC38A10, UBE2V2, SKA2, PLEKHM2, SORBS3, LIN28B, KLHL23, BLM, ZIK1, BNIP3P17, CCNG1, CHMP4B, CSRP1, TLN1, NUSAP1, CEP57, SALL4, PAIP2, PSMA3, DCAF13, ZNF280C, SRSF7,
AASDHPPT, PGM5P4, MGLL, INPPL1, RRAS, CTDSPL2, P4HB, BUB1B, ILF2, LRRC40, CNOT12, EHD2, CCT2, CAPN2, TFE3, AASS, EXOC5, GNA11, PNPLA6, TMEM259, UBE2E3, ZNF826P, ZNF680, FZD3, CLTB,
NANOG, IDI1, TIMP2, SAAL1, NDST1, HMMR, ZNF451, UBE2G1, RHOC, ZNF292, TOM1L2, RFC3, ZNF721, KLHL7, ZNF91, TMBIM1, LTBR, YWHAQ, S100A11, H6PD, LAMB2, MYH9, TNFRSF1A, NCAPG, TRIM71,
ZFAND6, TBC1D9B, TAOK2, OGFR, RAB11FIP5, UBE2D3, KIF20B, FLII, SET, NUDT11, NHERF2, ZNF207, AGPAT3, TMED9, PIP5K1C, CREB1, SBNO1, GGCT, NFIC, CIC, BAG4, SBNO2, ZNF146, MICAL2, CEBPB

Transcription factor: ZNF92 (zinc finger protein 92)
